small RNA 2'-O-methyltransferase activity (GO:0090486)
Homo sapiens, miEAA, GO Annotations indirect mature

microRNAs (2):
- hsa-miR-455-5p
- hsa-miR-877-3p
